Cercopithecine betaherpesvirus 5 membrane protein US12E (gene: US12E)
Homo sapiens, Enrichr library Virus-Host PPI P-HIPSTer 2020

Set type: human proteins that interact, or are predicted to interact, with a virus or viral protein
Resource: http://phipster.org/

Genes (18):
- APP (amyloid beta precursor protein)
- ATM (ATM serine/threonine kinase)
- BAG3 (BAG cochaperone 3)
- CTNNB1 (catenin beta 1)
- CUL3 (cullin 3)
- GRB2 (growth factor receptor bound protein 2)
- HSPA4 (heat shock protein family A (Hsp70) member 4)
- SFN (stratifin)
- SRC (SRC proto-oncogene, non-receptor tyrosine kinase)
- STAT1 (signal transducer and activator of transcription 1)
- STAT3 (signal transducer and activator of transcription 3)
- UBC (ubiquitin C)
- YWHAB (tyrosine 3-monooxygenase/tryptophan 5-monooxygenase activation protein beta)
- YWHAE (tyrosine 3-monooxygenase/tryptophan 5-monooxygenase activation protein epsilon)
- YWHAG (tyrosine 3-monooxygenase/tryptophan 5-monooxygenase activation protein gamma)
- YWHAH (tyrosine 3-monooxygenase/tryptophan 5-monooxygenase activation protein eta)
- YWHAQ (tyrosine 3-monooxygenase/tryptophan 5-monooxygenase activation protein theta)
- YWHAZ (tyrosine 3-monooxygenase/tryptophan 5-monooxygenase activation protein zeta)
